# Abnormal Lung Saccule Morphology MP:0010825

Organism: Mus musculus
Source: Enrichr library MGI Mammalian Phenotype Level 4 2024
Set type: genes associated with a phenotype
Resource: http://www.informatics.jax.org/

Genes (26):
- Abca3 (ATP-binding cassette, sub-family A member 3)
- Adam17 (a disintegrin and metallopeptidase domain 17)
- Bmper (BMP-binding endothelial regulator)
- Celsr1 (cadherin, EGF LAG seven-pass G-type receptor 1)
- Cilk1 (ciliogenesis associated kinase 1)
- Dhcr7 (7-dehydrocholesterol reductase)
- Fgf18 (fibroblast growth factor 18)
- Foxf1 (forkhead box F1)
- Gata4 (GATA binding protein 4)
- Hoxa5 (homeobox A5)
- Itga8 (integrin alpha 8)
- Kcnj13 (potassium inwardly-rectifying channel, subfamily J, member 13)
- Lamc1 (laminin, gamma 1)
- Mapk6 (mitogen-activated protein kinase 6)
- Mapk8ip3 (mitogen-activated protein kinase 8 interacting protein 3)
- Nfib (nuclear factor I/B)
- Nkx2-1 (NK2 homeobox 1)
- Pthlh (parathyroid hormone-like peptide)
- Rassf9 (Ras association (RalGDS/AF-6) domain family (N-terminal) member 9)
- Shh (sonic hedgehog signaling molecule)
- Stk40 (serine/threonine kinase 40)
- Tgfb3 (transforming growth factor, beta 3)
- Trip11 (thyroid hormone receptor interactor 11)
- Vangl2 (VANGL planar cell polarity 2)
- Zfp148 (zinc finger protein 148)
- Zswim8 (zinc finger SWIM-type containing 8)
